# Ptpn21

Organism: Mus musculus
Source: miEAA, miRTarBase mature

microRNAs (3):
mmu-miR-200a-3p, mmu-miR-141-3p, mmu-miR-3074-2-3p
